LRIG3
Homo sapiens, miEAA, NPInter mature

microRNAs (54):
hsa-miR-2053, hsa-miR-3183, hsa-miR-4500, hsa-miR-942-5p, hsa-miR-224-3p, hsa-miR-4282, hsa-miR-136-3p, hsa-miR-1468-5p, hsa-miR-4458, hsa-miR-1304-5p, hsa-miR-548n, hsa-miR-98-5p, hsa-miR-508-3p, hsa-miR-1294, hsa-miR-2117, hsa-miR-133a-3p, hsa-miR-181b-5p, hsa-miR-196b-3p, hsa-miR-548t-5p, hsa-miR-3189-3p, hsa-miR-570-3p, hsa-miR-875-3p, hsa-miR-618, hsa-miR-567, hsa-miR-670-5p,
hsa-miR-93-3p, hsa-miR-323a-3p, hsa-miR-202-3p, hsa-miR-148a-3p, hsa-miR-10b-3p, hsa-miR-494-3p, hsa-miR-130a-3p, hsa-miR-3133, hsa-miR-561-3p, hsa-miR-1306-3p, hsa-miR-548x-3p, hsa-miR-196a-3p, hsa-miR-10a-3p, hsa-miR-548c-3p, hsa-miR-9-3p, hsa-miR-526b-3p, hsa-miR-664a-3p, hsa-miR-100-3p, hsa-miR-548d-3p, hsa-miR-1827, hsa-miR-501-3p, hsa-miR-133b, hsa-miR-376a-5p, hsa-miR-27b-3p, hsa-miR-577,
hsa-miR-4287, hsa-miR-4320, hsa-miR-130b-3p, hsa-miR-3163
